Organism: Rattus norvegicus
Source: Rat Genome Database disease ontology annotations
Evidence codes: ISO sequence orthology

Genes annotated directly (3):
- Vps13a (vacuolar protein sorting 13 homolog A): ISO from CTD; ISO from ClinVar PMID:12404112
- Tcirg1 (T-cell immune regulator 1, ATPase H+ transporting V0 subunit A3): ISO from ClinVar PMID:10888887
- Xk (X-linked Kx blood group antigen, Kell and VPS13A binding protein): ISO from CTD PMID:11761473

Disease: neuroacanthocytosis
A neurodegenerative disease that is characterized by characterized by misshapen, spiny red blood cells (acanthocytosis) and neurological abnormalities, especially movement disorders.
Identifier: DOID:0050765
Synonyms: acanthocytosis with neurologic disorder
Parent terms: is a choreatic disease; is a Nervous System Heredodegenerative Disorders
Child terms with annotated genes: choreaacanthocytosis (2); McLeod syndrome (1)
